Organism: Homo sapiens
Source: Harmonizome dataset HPO Gene-Disease Associations
Set type: phenotype
Association: gene-phenotype associations by mapping disease genes to disease phenotypes
Measurement: association by data aggregation

Genes (346):
BBS4, CILK1, CHD7, PIGL, WNT5A, DDX59, LIG4, FGF10, DYNC2I1, PDE4D, COX7B, PDE6D, GATA4, SIX6, MKS1, KCNJ2, IL11RA, ALOX12B, KCTD1, UFD1, ESCO2, FOXG1, TP63, NELFA, SATB2,
RAB3GAP2, DCAF8, MYH3, TBX2, SMOC1, ARVCF, WNT7A, BCOR, NSUN2, CCR6, CHRNG, COL3A1, RAD21, LTBP4, SUMF1, NOTCH2, COL7A1, FNBP4, RHBDF2, LZTFL1, TMEM216, HLA-DRB1, GPC3, B3GALT6, SC5D,
GDF5, IFT80, BRCA2, SACS, FANCC, COL5A2, NSD1, HDAC4, HOXD13, TMEM231, WNT10B, EFNB1, ADAMTS2, CUL4B, HOXA13, SMC3, COL2A1, NBAS, SOX9, TCF12, IRF6, CPLANE1, PRKAR1A, ACVR1, PHGDH,
SF3B4, WDPCP, HDAC8, SKI, ARX, ALG3, FREM2, LIFR, B4GALT7, BPNT2, BBS7, CPT2, ADAMTSL2, LAMC2, SMC1A, COL5A1, SMS, HSPG2, MEF2C, ADAMTS10, KRAS, CDKL5, CLCF1, SULF1, LBR,
GP1BB, ABCA12, CCNQ, BBS2, MED12, NAA10, CEP152, SLCO2A1, TBX3, HBA2, TBX15, OFD1, SHANK3, HYLS1, NSD2, MMP2, WDR19, LTBP2, FLNB, GNB4, MECP2, SCARF2, FANCM, DOLK, PEX7,
GABRD, MMP1, KIF7, RAB7A, RBBP8, C12orf57, CRKL, DDX11, COL1A1, SLC29A3, HPGD, KCNAB2, EIF4A3, CPAP, RAI1, KMT2A, MFN2, CTSK, BSCL2, AARS1, NECTIN1, FANCE, NIPBL, TWIST1, DSP,
ARID1B, RPGRIP1, LAMB3, DYRK1A, ASXL1, LRSAM1, PIK3CA, BMP2, COMP, UBE3B, SLC16A2, MBD5, DOCK6, PMP22, EVC2, CAV1, SMAD4, AKT1, LIMK1, TTC21B, BBS5, WDR35, GHR, SLC26A2, ATRIP,
TTC8, WNK1, PORCN, TMEM67, B3GLCT, BBS1, NPR2, IFT140, SALL4, RAD51C, LETM1, CD96, HDAC6, PHYH, FANCB, HIRA, TBX4, ABCC9, SALL1, PSMB8, GJB6, TRIP11, NEK1, COMT, RIPK4,
GNE, CEP41, IRX5, ERCC1, PRX, ARL6, EP300, EBP, PHF6, B9D2, GDAP1, BMPER, NTNG1, TBX22, PTEN, IFT172, IRF5, EVC, FRAS1, TBL2, TCTN3, TRIM32, BRIP1, MYH8, BMP4,
FANCI, KCNJ8, HBA1, INPP5E, FBLN1, CEP290, TMEM138, LMNA, CREBBP, MPZ, LRP4, VPS13B, ZMPSTE24, BMPR1B, MIPOL1, SPART, ELN, NOG, FGFR2, FANCL, RFC2, FAM111A, SLC12A6, B3GAT3, TRPV4,
EZH2, ARL13B, BBS10, GTF2I, RAB3GAP1, CSPP1, HSD17B4, ATR, ARHGAP31, FANCF, IFT27, GJA1, GTF2IRD1, PIGV, DYNC2I2, SBF2, PLEKHG5, EGR2, FGFR3, MTM1, HSPB1, HSPB8, FANCG, FAM20C, BAZ1B,
PIEZO2, B9D1, FGD1, FANCD2, TMEM237, SLCO5A1, HERC2, SLX4, MYCN, IFT122, NOTCH1, PRDM16, PITX1, BCR, SMARCA2, GRIP1, PALB2, MKKS, ZNF423, KIAA0319L, TMCO1, LAMA3, TFAP2B, MPST, RBPJ,
IHH, RMRP, CLIP2, KIF1B, ROR2, RPGRIP1L, LMBR1, NECTIN4, MGP, INF2, AMER1, MAPK1, CANT1, CC2D2A, UBE2A, NOD2, BBS12, NEFL, RAB23, FANCA, TCTN1, SHH, PCNT, SHOX, FBN1,
GARS1, ERCC4, DHCR7, DYNC2H1, GNAS, ATL3, TBX1, GPC4, BBS9, CCN2, FLII, FIG4, TCTN2, HRAS, EOGT, SEMA3E, AHI1, XYLT1, FLNA, FGFR1, GLI3

Set: abnormality of toe
An anomaly of a toe. (Human Phenotype Ontology, HP_0001780)
Link: http://compbio.charite.de/hpoweb/showterm?id=HP:0001780
